Relations of Homo sapiens ATP2B1 in MSigDB transcription factor motif sets, through Pathway Commons

ATP2B1 has its expression controlled by IRF1; PITX2; POU2F1; PPARA.